Organism: Homo sapiens
Source: miEAA, GO Annotations indirect mature

microRNAs (21):
- hsa-miR-557
- hsa-miR-1972
- hsa-miR-675-5p
- hsa-miR-6721-5p
- hsa-miR-1911-3p
- hsa-miR-7112-3p
- hsa-miR-1208
- hsa-miR-6753-5p
- hsa-miR-129-5p
- hsa-miR-6816-3p
- hsa-miR-450b-5p
- hsa-miR-507
- hsa-miR-3680-3p
- hsa-miR-4466
- hsa-miR-7112-5p
- hsa-miR-4767
- hsa-miR-211-3p
- hsa-miR-7113-5p
- hsa-miR-335-5p
- hsa-miR-6760-3p
- hsa-miR-1252-5p

microRNA set: positive regulation of hair follicle development (GO:0051798)
